Organism: Mus musculus
Source: Alliance of Genome Resources disease annotations
Evidence codes: IEA electronic annotation

Associated genes (1):
- Tnnc2 (troponin C2, fast): implicated via orthology, IEA based on TNNC2 (Hsa)

Disease: congenital myopathy 15
A congenital myopathy that is characterized by symptom onset soon after birth and that has material basis in heterozygous mutation in the TNNC2 gene on chromosome 20q13. Affected infants are hypotonic and have severe respiratory insufficiency and feeding problems, sometimes requiring mechanical ventilation or tube feeding.
Identifier: DOID:0081347
Synonyms: CMYO15; CMYP15; MYONRI; MYOPATHY, CONGENITAL, WITH NEONATAL RESPIRATORY INSUFFICIENCY
Parent terms: is a autosomal dominant disease; is a congenital myopathy; is a neonatal respiratory failure
